Organism: Homo sapiens
Source: Enrichr library Orphanet Augmented 2021
Set type: genes associated with a disease
Resource: http://www.orphadata.org/

Genes (101):
ABCA7, ANAPC2, AP2A1, ATG2A, ATP13A1, ATXN2L, BAG6, BICRA, BTBD2, CABIN1, CAPN15, CCDC9, CCDC97, CHERP, CIC, CLASRP, CLCN7, CNOT3, CSNK1D, CSNK1G2, DCAF15, DGKZ, DHX34, DNM2, DYRK1B,
ERF, FBRS, FBRSL1, FKBP8, FZR1, GAK, GLI4, GNB2, GRK2, GSK3A, HDAC10, INTS1, KMT2B, LRCH4, MAP1S, MAP2K2, MAP2K7, MAP3K11, MARK2, MBD6, MBOAT7, MED15, MED16, MED25, MGRN1,
MRTFA, NDOR1, OGFR, PCNX3, PIGQ, PITPNM1, PKN1, PNPLA6, PPP1R12C, PPP6R1, PRKCSH, PRKD2, PRR12, PRR14, PTOV1, PTPN23, RANBP3, RAVER1, REXO1, RFX1, RNF31, SAP25, SBNO2, SCAF1, SELENOO,
SF1, SF3A2, SNRNP70, SPPL2B, STRN4, SYMPK, TBC1D10B, TBC1D17, TELO2, TEPSIN, TMEM259, TNK2, TRABD, TRAPPC14, TSC22D4, UBALD1, UPF1, WDTC1, XAB2, ZBTB45, ZC3H3, ZMIZ2, ZNF213, ZNF628, ZNF653,
ZNF865

Set: Basel-Vanagaite-Smirin-Yosef syndrome ORPHA:464738
